Organism: Gallus gallus
Source: Gene Ontology annotations
Aspect: cellular component
Evidence codes: IBA biological aspect of ancestor; IEA electronic annotation

Genes annotated directly (2):
- SNF8 (SNF8, ESCRT-II complex subunit): part of, IEA; IBA
- VPS36 (vacuolar protein sorting 36 homolog): part of, IEA; IBA

GO term: ESCRT II complex
An endosomal sorting complex required for transport and functions downstream of ESCRT I complex. It consists of the class E vacuolar protein sorting (Vps) proteins and is required for the membrane recruitment of ESCRT III complex and binds to ubiquitinated cargoes.
Identifier: GO:0000814
Parent terms: is a ESCRT complex; is a membrane protein complex; part of endosome membrane
